Gene set: MP_ABNORMAL_HEMATOPOIETIC_PRECURSOR_CELL_MORPHOLOGY
Species: Mus musculus
Database: MSigDB 2026.2.Mm, Mammalian Phenotype Ontology
Description: any structural anomaly of a hematopoietic cell that is a precursor of some other hematopoietic cell type
Exact source: MP:0013707

Members (294):
Abcg5, Abl1, Adar, Adora3, Ahsp, Ang, Angptl7, Ank1, Arhgap1, Arhgap21, Arid1a, Arid3a, Arid4a, Arid5b, Asah1, Asxl1, Atf4, Atp11c, Atp4a, Atr, Babam1, Bad, Bcl11a, Bcr, Blnk,
Bloc1s2, Brca2, Brd1, Btk, Bub1b, Cbfa2t3, Cbfb, Cbl, Ccne1, Ccr2, Ccr9, Cd34, Cd72, Cd79a, Cd79b, Cdh17, Cdh5, Cdk19, Cdk5rap3, Cdk6, Cdkn1a, Cebpa, Cebpe, Chd2, Crbn,
Crebbp, Csf1, Csf3r, Ctc1, Ctsg, Cxcl12, Cxcr2, Cxcr4, Cyld, Dcc, Dck, Dclre1c, Ddrgk1, Dhfr, Dkc1, Dyrk3, Ebf1, Egr1, Eif2ak2, Elf4, Ep400, Epo, Epor, Ercc1, Erg,
Ern1, Esr2, Ets1, Etv2, Etv6, Fancc, Fancd2, Fanci, Fancl, Fbxo7, Fes, Fgf2, Fli1, Flt1, Flt3, Flt3l, Fnip1, Foxo3, Foxp3, Fubp1, Fzd9, Fzr1, Gata1, Gata2, Gfi1,
Gfus, Ggct, Gimap5, Gon4l, Gpc3, Gt(ROSA)26Sor, Hax1, Hip1, Hmgb3, Hoxa9, Hprt1, Htra2, Icam2, Id1, Id2, Ifnb1, Ifng, Ighm, Igll1, Ikzf1, Il10, Il13ra2, Il2, Il2rb, Il31ra,
Il3ra, Il6, Il6st, Ing5, Inpp5d, Irf2bp2, Itga2b, Jak2, Jak3, Jam2, Jam3, Jarid2, Kat6a, Kdm5a, Kit, Kitl, Klf13, Kmt2a, Kmt2e, Kras, Lcn2, Ldha, Lhx2, Lif, Lig1,
Lig4, Lmbr1l, Lmo2, Lrfn2, Lrrc8a, Ly6a, Lyl1, Lyn, Man2a1, Matk, Matn4, Mbtd1, Mcm3, Mecom, Med30, Meis1, Mir144, Mir451a, Mmp9, Mpl, Ms4a7, Msi2, Mxd1, Myb, Myc,
Mycn, Mzb1, Nckap1l, Ncoa6, Ncor2, Nfkbia, Nlk, Nmnat3, Npm1, Nprl2, Nr3c1, Nudt15, Ociad1, Oprm1, Osmr, Pax5, Pbx1, Pclaf, Pdia6, Per2, Pfkm, Pgm3, Phc1, Picalm, Pik3r1,
Pklr, Pknox1, Plcd1, Plcg2, Pml, Pole4, Polg, Prdm11, Prkab1, Prkdc, Ptpn11, Ptpn2, Ptpn6, Rad50, Raf1, Rag1, Rapgef2, Rassf2, Rbl1, Rbm15, Rcor1, Rnase2a, Rnf8, Rnh1, Rpl27a,
Rps12, Rps27l, Runx1, Sac3d1, Satb1, Scmh1, Senp1, Serpini2, Sh2b3, Sh3bp2, Sin3b, Sipa1, Slc20a1, Slc4a1, Slfn14, Slx4, Smap1, Snrnp40, Sod1, Son, Sos1, Sox17, Sox4, Sp1, Sp3,
Spi1, Spp1, Spta1, Stat1, Steap3, Sting1, Syk, Tac4, Tacc3, Tal1, Tcea1, Tcf12, Tcf3, Tcf4, Tcim, Tet2, Tfrc, Tifab, Tle4, Tmcc2, Tmod3, Tmpo, Tnfrsf11a, Tnfrsf11b, Tnfrsf9,
Tnfsf11, Trib1, Trp53, Tshr, Tspan3, Twsg1, Tyk2, Ufl1, Urah, Vhl, Wbp1l, Xpo7, Zbtb7a, Zfand2b, Zfp292, Zfp639, Zfpm1, Zfx, Zfyve16
